Organism: Bos taurus
Source: Gene Ontology annotations
Aspect: molecular function
Evidence codes: EXP inferred from experiment; IBA biological aspect of ancestor; IDA direct assay; IEA electronic annotation; ISS sequence or structural similarity

Genes annotated directly (4):
- PI4K2A: enables, IEA
- PI4K2B: enables, IEA; IBA
- PI4KA: enables, IEA; IBA; ISS
- PI4KB: enables, EXP PMID:11526106; IDA PMID:9218477; IEA; IBA

GO term: 1-phosphatidylinositol 4-kinase activity
Catalysis of the reaction: a 1-phosphatidyl-1D-myo-inositol + ATP = a 1-phosphatidyl-1D-myo-inositol 4-phosphate + ADP + H+.
Identifier: GO:0004430
Synonyms: phosphatidylinositol 4-kinase activity; PI 4-kinase activity; PI4-kinase activity; PI4K; PI4K-alpha activity; PtdIns-4-kinase activity
Parent terms: is a phosphatidylinositol kinase activity
